Organism: Homo sapiens
Source: Harmonizome dataset PFOCR Pathway Figure Associations 2023
Set type: pathway

Genes (15):
IFNAR1, IFNAR2, IRAK1, IRF1, IRF3, IRF7, IRF9, JAK1, MYD88, STAT1, STAT2, TBK1, TLR4, TRAF6, TYK2

Set: PMC1828403__F1
Representation of TLR4-signaling through the MyD88-dependent and MyD88-independent pathways (Pathway Figure Optical Character Recognition, )
Study: PMC1828403
Link: https://pfocr.wikipathways.org/figures/PMC1828403__F1.html
